Organism: Homo sapiens
Source: DSigDB
Evidence: approved drug, ChEMBL activity

Targets (3):
- DRD1 (dopamine receptor D1): Potency 3264.3 nM
- EHMT2 (euchromatic histone lysine methyltransferase 2): Potency 23778.1 nM; Potency 14125.4 nM
- VDR (vitamin D receptor): Potency 28183.8 nM; Potency 17782.8 nM

Compound: bromocriptine
